Organism: Homo sapiens
Source: miEAA, GO Annotations indirect mature

microRNAs (192):
hsa-let-7e-5p, hsa-miR-106a-3p, hsa-miR-1184, hsa-miR-1200, hsa-miR-1205, hsa-miR-122-5p, hsa-miR-1236-3p, hsa-miR-124-3p, hsa-miR-1267, hsa-miR-1273h-5p, hsa-miR-1288-5p, hsa-miR-1301-3p, hsa-miR-1304-3p, hsa-miR-130a-3p, hsa-miR-130b-3p, hsa-miR-140-3p, hsa-miR-149-3p, hsa-miR-17-3p, hsa-miR-17-5p, hsa-miR-1827, hsa-miR-183-5p, hsa-miR-186-5p, hsa-miR-1910-3p, hsa-miR-192-5p, hsa-miR-193b-3p,
hsa-miR-204-5p, hsa-miR-206, hsa-miR-211-5p, hsa-miR-215-5p, hsa-miR-216a-5p, hsa-miR-219a-1-3p, hsa-miR-219a-2-3p, hsa-miR-219b-3p, hsa-miR-301a-3p, hsa-miR-301b-3p, hsa-miR-302f, hsa-miR-3064-3p, hsa-miR-3074-5p, hsa-miR-30a-5p, hsa-miR-30b-3p, hsa-miR-30b-5p, hsa-miR-30c-1-3p, hsa-miR-30c-2-3p, hsa-miR-30c-5p, hsa-miR-30d-5p, hsa-miR-30e-5p, hsa-miR-3122, hsa-miR-3123, hsa-miR-3125, hsa-miR-3135b,
hsa-miR-3158-5p, hsa-miR-3170, hsa-miR-3194-3p, hsa-miR-335-5p, hsa-miR-342-5p, hsa-miR-34a-5p, hsa-miR-3613-3p, hsa-miR-3614-5p, hsa-miR-3652, hsa-miR-3666, hsa-miR-367-5p, hsa-miR-3680-5p, hsa-miR-3685, hsa-miR-3689a-3p, hsa-miR-3689b-3p, hsa-miR-3689c, hsa-miR-3689d, hsa-miR-378a-5p, hsa-miR-384, hsa-miR-3913-5p, hsa-miR-3916, hsa-miR-3929, hsa-miR-4259, hsa-miR-4295, hsa-miR-4303,
hsa-miR-431-5p, hsa-miR-4324, hsa-miR-4329, hsa-miR-4330, hsa-miR-4423-5p, hsa-miR-4425, hsa-miR-4430, hsa-miR-4433a-3p, hsa-miR-4452, hsa-miR-4457, hsa-miR-4474-3p, hsa-miR-4478, hsa-miR-449b-3p, hsa-miR-450a-1-3p, hsa-miR-450b-3p, hsa-miR-4514, hsa-miR-452-5p, hsa-miR-4524a-3p, hsa-miR-454-3p, hsa-miR-4649-3p, hsa-miR-4651, hsa-miR-4664-5p, hsa-miR-4668-5p, hsa-miR-4676-3p, hsa-miR-4682,
hsa-miR-4692, hsa-miR-4699-3p, hsa-miR-4710, hsa-miR-4713-3p, hsa-miR-4722-5p, hsa-miR-4728-5p, hsa-miR-4731-3p, hsa-miR-4731-5p, hsa-miR-4755-5p, hsa-miR-4764-5p, hsa-miR-4768-3p, hsa-miR-4772-3p, hsa-miR-4786-5p, hsa-miR-4797-5p, hsa-miR-4801, hsa-miR-485-3p, hsa-miR-485-5p, hsa-miR-493-3p, hsa-miR-5006-3p, hsa-miR-5007-5p, hsa-miR-503-5p, hsa-miR-504-3p, hsa-miR-5047, hsa-miR-5089-5p, hsa-miR-513c-5p,
hsa-miR-514b-5p, hsa-miR-5197-5p, hsa-miR-539-3p, hsa-miR-544b, hsa-miR-5571-5p, hsa-miR-5572, hsa-miR-5589-5p, hsa-miR-5681a, hsa-miR-5691, hsa-miR-571, hsa-miR-597-3p, hsa-miR-604, hsa-miR-608, hsa-miR-615-3p, hsa-miR-619-5p, hsa-miR-623, hsa-miR-627-3p, hsa-miR-638, hsa-miR-647, hsa-miR-6500-3p, hsa-miR-6501-5p, hsa-miR-6506-5p, hsa-miR-6511a-5p, hsa-miR-6511b-5p, hsa-miR-6513-5p,
hsa-miR-665, hsa-miR-6728-5p, hsa-miR-6737-5p, hsa-miR-6747-5p, hsa-miR-6750-3p, hsa-miR-6757-5p, hsa-miR-6762-3p, hsa-miR-6779-5p, hsa-miR-6780a-5p, hsa-miR-6785-5p, hsa-miR-6788-5p, hsa-miR-6796-3p, hsa-miR-6799-5p, hsa-miR-6804-5p, hsa-miR-6805-3p, hsa-miR-6807-5p, hsa-miR-6808-5p, hsa-miR-6811-5p, hsa-miR-6812-5p, hsa-miR-6819-5p, hsa-miR-6832-3p, hsa-miR-6840-3p, hsa-miR-6851-5p, hsa-miR-6855-5p, hsa-miR-6859-5p,
hsa-miR-6883-5p, hsa-miR-6884-5p, hsa-miR-6890-3p, hsa-miR-6893-5p, hsa-miR-7-5p, hsa-miR-7106-5p, hsa-miR-7152-5p, hsa-miR-7156-3p, hsa-miR-7160-5p, hsa-miR-744-3p, hsa-miR-769-3p, hsa-miR-7854-3p, hsa-miR-887-5p, hsa-miR-892c-3p, hsa-miR-924, hsa-miR-92a-1-5p, hsa-miR-940

microRNA set: zymogen granule membrane (GO:0042589)
